MAPK8IP1
Homo sapiens, Harmonizome dataset Pathway Commons Protein-Protein Interactions

mitogen-activated protein kinase 8 interacting protein 1. This gene encodes a regulator of the pancreatic beta-cell function. It is highly similar to JIP-1, a mouse protein known to be a regulator of c-Jun amino-terminal kinase (Mapk8). This protein has been shown to prevent MAPK8 mediated activation of transcription factors, and to decrease IL-1 beta and MAP kinase kinase 1 (MEKK1) induced apoptosis in pancreatic beta cells. This protein also functions as a DNA-binding transactivator of the glucose transporter GLUT2. RE1-silencing transcription factor (REST) is reported to repress the expression of this gene in insulin-secreting beta cells. This gene is found to be mutated in a type 2 diabetes family, and thus is thought to be a susceptibility gene for type 2 diabetes. [provided by RefSeq, May 2011] (NCBI Entrez Gene Database, 9479)

Link: http://www.ncbi.nlm.nih.gov/gene/9479
Set type: interacting protein
Association: protein-protein associations from low-throughput or high-throughput protein-protein interaction data
Measurement: association by data aggregation

Genes (32):
SNCA, MAP3K11, MAP2K3, APP, MAP3K12, EGFR, ERBB2, LRP8, ITGB2, TIAM1, RECQL5, CANX, MAPK8, AKT1, VRK2, MAPK9, LRP2, DUSP16, MAPK8IP2, KLC1, MAPK8IP3, ITGB7, MAP3K10, ARHGEF28, LRP1,
TAB1, SOCS3, MAP2K7, PAX2, MAP3K7, ITGB3, MAP3K13
